positive regulation of blood-brain barrier permeability
Sus scrofa, Gene Ontology annotations

Any process that increases blood-brain barrier permeability, the quality of the blood-brain barrier that allows for a controlled passage of substances (e.g. macromolecules, small molecules, ions) into and out of the brain.

Identifier: GO:1905605
Synonyms: positive regulation of BBB permeability; positive regulation of blood/brain barrier permeability; up-regulation of BBB permeability; up-regulation of blood-brain barrier permeability; up-regulation of blood/brain barrier permeability; upregulation of BBB permeability
Parent terms: is a positive regulation of vascular permeability; is a regulation of blood-brain barrier permeability
Aspect: biological process
Evidence codes: IBA biological aspect of ancestor

Genes annotated directly (2):
- TJP1 (tight junction protein 1): involved in, IBA
- TJP3 (tight junction protein 3): involved in, IBA
